ZNF365 (Homo sapiens): relations recorded in MSigDB transcription factor motif sets

ZNF365 has its expression controlled by ETV4; SOX5.